Increased urinary galactosylated oligosaccharide
Homo sapiens, Human Phenotype Ontology gene annotations

An abnormal increase in the concentration of galactosylated oligosaccharides in urine.

Identifier: HP:0410346
Synonyms: Increased concentration of galactosylated oligosaccharides in urine
Parent terms: is a Oligosacchariduria

Genes with this phenotype in their diseases (1):
- GLB1 (galactosidase beta 1): GM1 gangliosidosis type 1 (ORPHA:79255, very frequent)
